positive regulation of multicellular organismal process
Bos taurus, Gene Ontology annotations

Any process that activates or increases the frequency, rate or extent of an organismal process, any of the processes pertinent to the function of an organism above the cellular level; includes the integrated processes of tissues and organs.

Identifier: GO:0051240
Synonyms: up regulation of multicellular organismal process; up-regulation of multicellular organismal process; upregulation of multicellular organismal process
Parent terms: is a positive regulation of biological process; is a regulation of multicellular organismal process
Regulates: positively regulates multicellular organismal process
Child terms with annotated genes: positive regulation of cytokine production (243); positive regulation of tolerance induction (2); positive regulation of epithelial to mesenchymal transition (28); positive regulation of very-low-density lipoprotein particle remodeling (2); positive regulation of lipoprotein particle clearance (2); positive regulation of muscle hypertrophy (13); positive regulation of muscle adaptation (2); positive regulation of nervous system process (15); positive regulation of heat generation (3); positive regulation of gonadotropin secretion (2); positive regulation of mammary gland epithelial cell proliferation (5); positive regulation of tissue remodeling (2); positive regulation of multicellular organism growth (7); positive regulation of embryonic development (13); positive regulation of hair cycle (2); positive regulation of keratinocyte differentiation (18); positive regulation of ossification (24); positive regulation of bone resorption (9); positive regulation of vasoconstriction (12); positive regulation of muscle contraction (18); positive regulation of organ growth (12); positive regulation of behavior (10); positive regulation of muscle organ development (10); positive regulation of coagulation (15); positive regulation of cell activation (170); positive regulation of corticotropin secretion (2); positive regulation of hair follicle development (4); positive regulation of nervous system development (93); positive regulation of respiratory burst involved in inflammatory response (1); positive regulation of ovulation (2); positive regulation of digestive system process (7); positive regulation of cartilage development (11); positive regulation of branching involved in lung morphogenesis (1); positive regulation of cardiac endothelial to mesenchymal transition (1); positive regulation of adiponectin secretion (1); positive regulation of mucus secretion (2); positive regulation of hepatocyte differentiation (1); positive regulation of kidney development (4); positive regulation of branching involved in ureteric bud morphogenesis (9); positive regulation of animal organ morphogenesis (11); positive regulation of cold-induced thermogenesis (49); positive regulation of transport across blood-brain barrier (1); positive regulation of amyloid-beta clearance (2); positive regulation of relaxation of muscle (1); positive regulation of trophoblast cell migration (4); positive regulation of lung ciliated cell differentiation (1); positive regulation of stem cell population maintenance (4); positive regulation of sperm capacitation (7); positive regulation of lens fiber cell differentiation (1); positive regulation of fear response (4); positive regulation of lactation (10); positive regulation of blood circulation (11); positive regulation of histamine secretion by mast cell (2); positive regulation of hemopoiesis (73); positive regulation of respiratory gaseous exchange (4); positive regulation of vasculature development (90); positive regulation of adipose tissue development (5); positive regulation of cardiocyte differentiation (10); positive regulation of epithelial tube formation (6); positive regulation of intestinal epithelial cell development (1)
Aspect: biological process
Further genes annotated only to more specific terms: 765
Evidence codes: IEA electronic annotation

Genes annotated directly: involved in, IEA (29):
AGER BMP10 BMP2 BMP7 CCN1 CCN3 CD4 CD40 DRD2 EMILIN2 EPHB2 EREG IL33 IL34 IL6 IRF4 ISG15 KDM1A KLRK1 LIF MALT1 MTOR PIK3CD RUNX1 STAT3
TEK TNFRSF11A TRADD ZBTB16
